# positive regulation of platelet activation

Organism: Rattus norvegicus
Source: Gene Ontology annotations
Aspect: biological process
Evidence codes: IBA biological aspect of ancestor; IEA electronic annotation; IMP mutant phenotype; ISO sequence orthology

Any process that increases the rate or frequency of platelet activation. Platelet activation is a series of progressive, overlapping events triggered by exposure of the platelets to subendothelial tissue.

Genes annotated directly (6):
- Plek (pleckstrin): involved in, IEA; ISO
- Svep1 (sushi, von Willebrand factor type A, EGF and pentraxin domain containing 1): involved in, IEA; ISO
- Pear1 (platelet endothelial aggregation receptor 1): involved in, IEA; ISO
- Pdpn (podoplanin): involved in, IMP PMID:16979138
- Gp5 (glycoprotein V (platelet)): involved in, IBA; ISO
- Jak2 (Janus kinase 2): acts upstream of or within, ISO

Genes annotated directly: involved in, ISO (7):
Gp1bb Selp Pla2g4a Gp9 Ptprj Tlr4 Gp1ba

Identifier: GO:0010572
Parent terms: is a regulation of platelet activation; is a positive regulation of cell activation
Regulates: positively regulates platelet activation
